ELK1
Homo sapiens, Enrichr library Transcription Factor PPIs

Set type: proteins that physically interact with the named protein or belong to its complex

Genes (49):
- SNCA (synuclein alpha)
- CREBBP (CREB binding lysine acetyltransferase)
- SUMO1 (small ubiquitin like modifier 1)
- RPS6KA5 (ribosomal protein S6 kinase A5)
- TCF7 (transcription factor 7)
- MAPK3 (mitogen-activated protein kinase 3)
- STK16 (serine/threonine kinase 16)
- MAP2K3 (mitogen-activated protein kinase kinase 3)
- CCND1 (cyclin D1)
- STARD3NL (STARD3 N-terminal like)
- TAOK2 (TAO kinase 2)
- FLI1 (Fli-1 proto-oncogene, ETS transcription factor)
- SNCB (synuclein beta)
- KSR1 (kinase suppressor of ras 1)
- CEBPB (CCAAT enhancer binding protein beta)
- EMX1 (empty spiracles homeobox 1)
- HOXB13 (homeobox B13)
- EGR1 (early growth response 1)
- MAP2K1 (mitogen-activated protein kinase kinase 1)
- SRF (serum response factor)
- MAPK10 (mitogen-activated protein kinase 10)
- MAPK11 (mitogen-activated protein kinase 11)
- ID2 (inhibitor of DNA binding 2)
- KLF4 (KLF transcription factor 4)
- MAPK13 (mitogen-activated protein kinase 13)
- PADI4 (peptidyl arginine deiminase 4)
- EWSR1 (EWS RNA binding protein 1)
- GRB10 (growth factor receptor bound protein 10)
- FOS (Fos proto-oncogene, AP-1 transcription factor subunit)
- ID1 (inhibitor of DNA binding 1)
- SIN3A (SIN3 transcription regulator family member A)
- HDAC1 (histone deacetylase 1)
- CDK2 (cyclin dependent kinase 2)
- BRCA1 (BRCA1 DNA repair associated)
- ID3 (inhibitor of DNA binding 3)
- MAPK8 (mitogen-activated protein kinase 8)
- EP300 (EP300 lysine acetyltransferase)
- ELAVL1 (ELAV like RNA binding protein 1)
- MAPK12 (mitogen-activated protein kinase 12)
- APP (amyloid beta precursor protein)
- UBE2I (ubiquitin conjugating enzyme E2 I)
- MAPK1 (mitogen-activated protein kinase 1)
- GSK3B (glycogen synthase kinase 3 beta)
- PRP4K (pre-mRNA processing factor kinase PRP4K)
- GRB2 (growth factor receptor bound protein 2)
- CDK6 (cyclin dependent kinase 6)
- MAPK9 (mitogen-activated protein kinase 9)
- MOB4 (MOB family member 4, phocein)
- PIAS2 (protein inhibitor of activated STAT 2)
